# Myc targets (bound and up- or down-regulated)

Organism: Homo sapiens
Source: Enrichr library Enrichr Users Contributed Lists 2020
Set type: gene lists contributed by users
Resource: https://maayanlab.cloud/Enrichr

Genes (166):
CEBPZ, RPS20, POLD2, BCAT1, PSMG1, PSMB1, SRSF2, SERPINE1, MTHFD1, PAX3, SMN1, EIF4E, ACP5, EIF4B, CDKN2B, FXN, CCNB1, UXT, CDC25C, NDRG1, TK1, METTL1, CDK4, MYCT1, CEBPA,
EIF3CL, CDKN2A, MIR155HG, GTF2H2, IMPA2, CBX3, RPS5, NME1-NME2, TYMS, PYCR1, ZFP36L1, GAPDH, PPIA, CTSC, NUCLEOLIN, PPID, PDGFB, SHMT1, AKAP1, RPL3, PRDX3, DPY30, DDX18, NME2P1, RPS6KA2,
CSDE1, BAX, IRF9, HSPD1, APEX1, EMP1, PTPN1, RPL19, CSTB, LAMP1, SFXN3, RPL26L1, GTF2H2C, TMEM126A, PA2G4, HMGA1, GTF2H2C_2, RPL9, GNL3, RPS17, SRSF1, ITGB1, NBN, RPS19, SURF6,
SLC39A6, PTPA, EIF2S1, ERBB2, ID2, ODC1, EXOSC8, NUP155, SRM, RPS13, TGFB1, ID3, PRPS2, LDHA, RPS16, HNRNPA2B1, ILK, CKS2, MSH2, DKC1, RPL5, NME1, PPAT, TERT, AIMP2,
TOP1, LTA4H, ENO1, RPL27A, NAP1L1, SMN2, RIOX2, TFRC, PREP, HSPA9, SLC25A3, NPM1, RPL13, HSPA4, HMOX1, FOSL1, HNRNPA1L2, CDC25A, MAT2A, PCNA, MGST1, RARA, CAD, FASN, LAMC1,
ARPC4, RPL22, DDX5, CDKN1B, NME2, HNRNPA1L3, RFC2, EIF4A1, MRTO4, NRAS, HNRNPA1, E2F1, RPL32, RPL27, DNTT, TP53, H2AZ1, HSPA8, VHL, CCKBR, APP, MSN, EIF3C, E2F3, RPL26,
ALDH9A1, DDX10, UCHL1, PINK1, SNRPB, SRSF7, CCND2, DBI, PTMA, UBE2C, SNRPD3, CCT5, HSPE1, TXN, YBX3, RCC1
